neuronal ceroid lipofuscinosis 7
Rattus norvegicus, Rat Genome Database disease ontology annotations

A neuronal ceroid lipofuscinosis that is characterized by late-infantile onset of symptoms (seizures or motor impairment followed by mental regression, myoclonus, speech impairment, loss of vision, and personality disorders) and has material basis in homozygous or compound heterozygous mutation in the MFSD8 gene on chromosome 4q28.

Identifier: DOID:0110722
Synonyms: CLN7
Parent terms: is a autosomal recessive disease; is a neuronal ceroid lipofuscinosis
Evidence codes: ISO sequence orthology; ISS sequence or structural similarity

Genes annotated directly (1):
- Mfsd8 (major facilitator superfamily domain containing 8): ISO from CTD; ISO from OMIM; ISO from ClinVar PMID:16199547; 1 more
